# CDX2 (caudal type homeobox 2)

Organism: Homo sapiens
Source: ChEA3 tissue library, cervix
Content: genes co-expressed with the factor in samples of this tissue

Co-expressed genes (300):
ADAMTS8, MARCHF11, NPAS4, MYL1, HS6ST3, RP5-874C20.7, ACTG1P18, RP11-92C4.4, BANF1P5, RERGL, CRIP3, CHST8, S100A3, RPS15AP9, CCND3, CSRP2, HMX2, OR4F17, COX5BP1, CCDC3, TRIM16L, RP11-287J9.1, GPR139, TUBAP4, ZKSCAN7P1,
PDE1C, PLCZ1, AC114755.4, SLAIN1, RP11-359P18.6, BSCL2, PRR32, RP11-15J10.1, KCNH1, SPINK13, RP11-568K15.2, RP5-837J1.1, RP5-874C20.6, FTLP15, C1orf198, LCN10, TRIM16, FABP5P4, LYPD6B, SMYD1, TRAJ32, PNMA2, FCF1P4, RP11-585F1.6, AMMECR1LP1,
RP3-435K13.1, SLC35F3, RP11-726G23.12, B4GALNT1, FEZF1, RP11-603J24.9, RPL17P46, CRLF1, CHCHD3P1, CTBP2P6, KLHDC9, BUD31P2, RP11-309L24.6, PSAT1P2, TMEM59L, AKR1C2, HTRA3, ADRA2A, MTCYBP5, RP11-27I1.6, RP11-1G11.2, IGSF10, CTA-326K9.1, RP11-178C3.7, CYCSP5,
RP4-682E18.1, SLCO2A1, HMX3, CYCSP42, HLA-DPA3, RP11-249C24.12, RP13-24G8.2, RPL31P2, MYH1, SPINK6, MTCYBP12, CYCSP27, RP3-406A7.1, RP11-71C5.2, GLI2, SSX4, SSX4B, FSTL4, DAB1, ACTC1, PRXL2B, OR6M3P, GABRQ, EN1, RP11-432M8.15,
NAT14, TUB, F8A3, RP11-652G5.2, PDX1, PHC1P1, PALM2AKAP2, ZNF488, ALDH3A2, DYNLL1P3, ACKR3, TM6SF2, RP11-305L7.5, AKR1C7P, RP11-329A14.2, SPMAP2, ATP5F1BP1, GLIS1, RP11-8J9.5, NKX3-2, GU182355.5, SLC25A15P4, NDUFAF4P2, CT47A1, CCDC185,
ZFP69, COX20P2, RP11-113A11.3, LRP11, KIR3DP1, RSPO3, DBNDD2, GGT4P, H1-1, MYL4, PHB1P4, RTL3, RP11-321E2.2, PCDHAC2, RP11-147K6.2, TYRP1, RHBDL3, ZNF859P, RP11-126O22.2, HSPB3, COPZ2, RP11-804H8.5, OR51G2, CRYBB1, RP11-543E8.2,
FECH, HSPA8P4, LARGE2, GCNT1P5, CT47B1, CAB39P1, ST8SIA3, NMB, FOXQ1, APCS, RP11-432M8.11, OR7E36P, GREM2, MEIS3P1, MRAP2, CTC-295J13.3, RP11-214K3.5, SLCO1B1, PITX2, BBS9, COX5BP2, COL4A3, WFDC1, RP11-476J6.1, FGFBP3,
MTCYBP14, GNAZ, RP11-577N1.2, OR2AM1P, RP11-126O22.6, NPAP1P6, AC074338.4, ABCC6P2, KCNIP3, TARS2P1, RPS3AP42, RP11-266L9.6, RP11-34H11.6, AC114783.1, RP11-358N4.6, PDCD2L, RP11-31H15.2, RP11-391J13.1, ADAM20P2, RP11-393K12.4, RP11-302M6.4, FAM43B, TBX15, CGREF1, ZNF469,
HOXB9, RP11-126O22.3, OLIG3, MYH7, NECTIN3, TMEM114, MALSU1, GSTA5, RP11-126O22.9, DDX43P1, CTD-2138O14.1, GDF10, ACAA2, RP11-599B13.6, PSMG1, PTPN5, RP11-527L4.9, HMOX1, TMEFF2, RP11-204M4.1, MROH5, TPGS2, HINT1P2, RP11-25P11.2, PEG10,
CDK5P1, MARK2P13, TTC23L, TBL1Y, RPSAP28, TSPAN18, B3GNT9, FKBP9, LHX9, AC005838.2, RP11-427P5.3, MYOCD, MTND6P15, FADS2, LGI3, ARMCX2, C5orf46, FRAS1, CAMK1D, GGTLC3, NOTCH2P1, PAPPA2, CHN1, CTD-2501O3.2, RP11-18B16.1,
RP6-29D12.3, RP11-255A11.4, WDR82, MTCO1P23, HES6, MINDY4, BHLHA15, KRT86, B4GALT1, INSRR, ZFP64, RP11-307I14.2, EZH2P1, PPIC, ZC4H2, AP1B1P2, NEU4, FAM133A, STMN4, RP5-864K19.6, KRT17P7, AC090094.1, DPPA5, ZSCAN31, NKX2-5,
UMOD, ARPC4, ATXN10, FBXO30, CRIP1P4, NRSN2, DTYMK, SRF, PITHD1, CDIPT, OR4F5, GSTM1, ATP9A, RP11-328J14.2, CELSR3, ODC1, RP11-579O24.1, CTD-2014N11.3, DMRTC1, RP11-98H4.4, PIK3R3, TMPRSS6, PHETA2, LRRC3B, PPP2R2C
